SFTPA2 (Homo sapiens): relations recorded in curated interaction databases

SFTPA2 interacts with AURKB (BioGRID) [PMID 33961781]; CD93 (HPRD) [PMID 9476117]; CDC42EP1 (BioGRID) [PMID 33961781]; CDK5RAP1 (BioGRID) [PMID 33961781]; CLTCL1 (BioGRID) [PMID 33961781]; COL14A1 (BioGRID) [PMID 33961781]; COL18A1 (BioGRID) [PMID 33961781]; CORO1B (BioGRID) [PMID 26344197]; CORO1C (BioGRID) [PMID 26344197]; DDX19B (BioGRID) [PMID 33961781]; EOGT (BioGRID) [PMID 33961781]; ERFE (BioGRID) [PMID 33961781]; GLT8D1 (BioGRID) [PMID 33961781]; HINT1 (BioGRID) [PMID 33961781]; LIMK2 (BioGRID) [PMID 33961781]; MGST1 (BioGRID) [PMID 33961781]; MTG2 (BioGRID) [PMID 33961781]; NCS1 (IntAct/BioGRID) [PMID 32296183]; NR3C1 (BioGRID) [PMID 31182584]; NXPH4 (BioGRID) [PMID 33961781]; P3H1 (BioGRID) [PMID 33961781]; P3H3 (BioGRID) [PMID 33961781]; POTEF (BioGRID) [PMID 33961781]; PRPSAP2 (BioGRID) [PMID 33961781]; PTCD2 (BioGRID) [PMID 33961781].
SFTPA2 interacts with RAB29 (BioGRID) [PMID 33961781]; RARS2 (BioGRID) [PMID 33961781]; RPTOR (BioGRID) [PMID 33961781]; SFTPA1 (HPRD) [PMID 11087951]; SFXN2 (BioGRID) [PMID 33961781]; SLC25A12 (BioGRID) [PMID 33961781]; SLC25A13 (BioGRID) [PMID 33961781]; SLC25A15 (BioGRID) [PMID 33961781]; SLC27A2 (BioGRID) [PMID 33961781]; SLC7A11 (BioGRID) [PMID 33961781]; UBQLN2 (IntAct/BioGRID) [PMID 32296183]; VHL (BioGRID) [PMID 33961781].